SNX33 (Homo sapiens): relations recorded in curated interaction databases

SNX33 interacts with ACTB (IntAct/BioGRID) [PMID 26496610]; ADAM10 (IntAct) [PMID 25036101]; ADAM12 (IntAct) [PMID 25825872]; ADAM15 (IntAct/BioGRID) [PMID 16374509, 25825872, 32296183]; ADAM17 (IntAct) [PMID 25036101]; ADAM19 (IntAct) [PMID 25825872]; ADAM8 (IntAct) [PMID 25825872]; ADAM9 (IntAct) [PMID 25825872]; ALKBH4 (BioGRID) [PMID 33961781]; ANKRD54 (BioGRID) [PMID 33961781, 35271311]; APP (IntAct) [PMID 32814053]; BIN3 (BioGRID) [PMID 33961781]; BMI1 (IntAct) [PMID 34316702]; CARD9 (BioGRID) [PMID 33961781]; CD44 (IntAct/BioGRID) [PMID 28514442, 33961781]; CD6 (BioGRID) [PMID 33961781]; CMAS (BioGRID) [PMID 33961781]; CUL7 (BioGRID) [PMID 33961781]; DCBLD2 (IntAct/BioGRID) [PMID 30021884]; DNM1 (IntAct/BioGRID) [PMID 18353773, 33961781]; DNM2 (IntAct/BioGRID) [PMID 18353773, 32814053, 33961781]; DNM3 (BioGRID) [PMID 33961781]; DNMBP (BioGRID) [PMID 33961781]; DPPA4 (IntAct/BioGRID) [PMID 32296183]; FASLG (IntAct/BioGRID) [PMID 19807924, 26186194, 28514442, 33961781].
SNX33 interacts with FBXO7 (BioGRID) [PMID 27503909]; FBXW8 (BioGRID) [PMID 33961781]; FCHSD1 (BioGRID) [PMID 33961781]; FCHSD2 (BioGRID) [PMID 33961781]; FNTA (BioGRID) [PMID 33961781]; FNTB (BioGRID) [PMID 33961781]; GLI1 (IntAct/BioGRID) [PMID 25609649]; GPR156 (IntAct/BioGRID) [PMID 28514442, 33961781]; HDLBP (BioGRID) [PMID 36244648]; HNRNPK (IntAct/BioGRID) [PMID 28514442, 33961781]; HTT (IntAct) [PMID 32814053]; KAT5 (IntAct) [PMID 32814053]; KBTBD7 (IntAct/BioGRID) [PMID 28514442, 33961781]; KIFBP (BioGRID) [PMID 33961781]; LMO3 (IntAct) [PMID 32814053]; MAP1LC3B2 (BioGRID) [PMID 33961781]; MCC (BioGRID) [PMID 33961781]; MCM2 (BioGRID) [PMID 25963833]; MYC (BioGRID) [PMID 29467282]; NAA10 (IntAct/BioGRID) [PMID 32296183]; NAF1 (IntAct/BioGRID) [PMID 26496610, 32296183]; NCKIPSD (IntAct/BioGRID) [PMID 28514442, 33961781]; OCRL (IntAct/BioGRID) [PMID 27173435]; PICALM (IntAct) [PMID 31413325]; PPP1R9B (BioGRID) [PMID 33961781].
SNX33 interacts with PRKD1 (BioGRID) [PMID 36736316]; PRKD2 (BioGRID) [PMID 36736316]; PRKD3 (BioGRID) [PMID 36736316]; PRNP (BioGRID) [PMID 36543142]; PTGES3 (BioGRID) [PMID 33961781]; RAF1 (BioGRID) [PMID 36244648]; RIN3 (IntAct/BioGRID) [PMID 32552912]; SDC2 (IntAct/BioGRID) [PMID 28514442, 33961781]; SETDB1 (IntAct) [PMID 32814053]; SNX18 (BioGRID) [PMID 33961781]; SNX8 (IntAct) [PMID 23085988]; SNX9 (IntAct/BioGRID) [PMID 19487689, 20964629, 23085988]; TRIM67 (BioGRID) [PMID 36215168]; TULP3 (BioGRID) [PMID 33187986]; TXNDC17 (BioGRID) [PMID 33961781]; VIRMA (BioGRID) [PMID 29507755]; WAS (IntAct) [PMID 19487689]; YWHAE (BioGRID) [PMID 33961781]; YWHAG (IntAct/BioGRID) [PMID 32814053, 33961781]; YWHAH (BioGRID) [PMID 33961781]; YWHAZ (BioGRID) [PMID 33961781]; ZCCHC10 (BioGRID) [PMID 33961781]; ZNF575 (IntAct/BioGRID) [PMID 32296183]; ZNRD2 (IntAct/BioGRID) [PMID 28514442, 33961781]; ZRANB1 (BioGRID) [PMID 35944360].